Organism: Homo sapiens
Source: Enrichr library Jensen COMPARTMENTS
Set type: proteins located in a subcellular compartment
Resource: http://compartments.jensenlab.org/

Genes (19):
- AFTPH (aftiphilin)
- AP1G2 (adaptor related protein complex 1 subunit gamma 2)
- AP1S1 (adaptor related protein complex 1 subunit sigma 1)
- AP2A1 (adaptor related protein complex 2 subunit alpha 1)
- AP2A2 (adaptor related protein complex 2 subunit alpha 2)
- AP2M1 (adaptor related protein complex 2 subunit mu 1)
- AP2S1 (adaptor related protein complex 2 subunit sigma 1)
- CLTA (clathrin light chain A)
- CLTB (clathrin light chain B)
- CLTC (clathrin heavy chain)
- CLTCL1 (clathrin heavy chain like 1)
- EPN2 (epsin 2)
- EPS15 (epidermal growth factor receptor pathway substrate 15)
- NCALD (neurocalcin delta)
- NECAP1 (NECAP endocytosis associated 1)
- NECAP2 (NECAP endocytosis associated 2)
- SGIP1 (SH3GL interacting endocytic adaptor 1)
- SLC18A3 (solute carrier family 18 member A3)
- SYNRG (synergin gamma)

Set: Clathrin vesicle coat
